# small thyroid cartilage

Organism: Mus musculus
Source: Mouse Genome Informatics, Mammalian Phenotype annotations of single-gene genotypes

size reduction of the largest of the laryngeal cartilages

Genes whose perturbation gives this phenotype (5):
- Fgfrl1 (fibroblast growth factor receptor-like 1): Fgfrl1<tm1.1Ptew>/Fgfrl1<tm1.1Ptew> PMID:19383940
- Tbx1 (T-box 1): Tbx1<tm1Pa>/Tbx1<tm1Pa> PMID:11242110
- Bmp5 (bone morphogenetic protein 5): Bmp5<se>/Bmp5<se> PMID:24539717
- Fbln1 (fibulin 1): Fbln1<Gt(XST011)Byg>/Fbln1<Gt(XST011)Byg> PMID:18538758
- Bmper (BMP-binding endothelial regulator): Bmper<tm1Ysas>/Bmper<tm1Ysas> PMID:17035289

Further genes annotated to more specific terms (1):
- Chrd (chordin)

Identifier: MP:0030867
Synonyms: decreased thyroid cartilage size; reduced thyroid cartilage size
Parent terms: is a abnormal thyroid cartilage morphology
Child terms with annotated genes: thyroid cartilage hypoplasia (1)
